# NPAS3 (neuronal PAS domain protein 3)

Organism: Homo sapiens
Source: ChEA3 tissue library, osteoblast
Content: genes co-expressed with the factor in samples of this tissue

Co-expressed genes (300):
UBLCP1, CYYR1, INSYN1, MSX2, ADSS2, RWDD4, MYLK4, PIK3C2B, GHR, DIRAS2, FHAD1, MSX1, DESI2, VPS26A, ZIC4, ARMCX3, GAP43, MBP, WWTR1, PALM, TLK1, ST6GAL1, PRRX1, SULT1A1, KIAA1217,
NEK1, EYA4, MROH9, EPM2A, TMOD2, FYTTD1, TMEM50A, SLC7A11, EIF4E3, WASL, ZIC1, CUL3, COMMD2, MN1, ARL6IP5, AHCYL2, CPE, LIG4, KLHDC7B, EMC2, RNF13, TRIM45, EDNRA, TMOD3, UBTD2,
TGFB3, TRPA1, SLC30A4, ZNF583, ALCAM, FAM8A1, PSAT1, NAP1L3, GNPDA2, ROCK2, DCUN1D1, FNBP1, DPY19L2P5, PRKN, TMEM170B, TERF1, KAZN, TENM2, AASDHPPT, THEM5, USP25, WASF1, CCDC126, CD58, PSD2,
VN1R83P, SYPL1, PAFAH1B1, TBCEL, ZNF664, FLRT3, NCOA7, ZNF704, RP11-574M7.1, LRP4, ZNF705A, GUCY1B1, ARHGAP28, GPLD1, PRKD3, BASP1, NCKAP1, MYLIP, CNTNAP2, VN1R107P, TMEM167B, USP12, ABCC2, RP11-266L9.6, SIX1,
PLEKHG1, PRKCH, PTGER4, UBE2H, ZMYND11, RAB31, RCBTB2, ADAMTS2, ABHD13, TBPL1, PIGK, FHL1, COL14A1, SDC2, DPP8, APP, LAPTM4A, SLC2A12, FEZ1, SLC38A1, TMEM167A, NKAIN2, GALNT1, RABEP1, TIMP2,
PPP2R5C, FAT2, SCRN3, PGAP1, SUCLA2, LGI1, PARVA, RDX, ZBED3, PDCD4, HEATR5A, MISP, TMEM168, LHCGR, RAB14, ATAD1, CAMK1D, CYP1B1, AC073055.2, GPRC5C, WNT3, DHX36, SPAST, IFT74, SIX2,
PPIC, CPO, AKT3, KRAS, NAB1, NDFIP1, SCML2P2, ME1, GAREM1, CBX3P2, TCEA1, SERINC1, SEC63, GSTA4, SIAH1, HMCN1, TMEM74, PALMD, SLC35G1, YY2, C22orf23, SH3BGRL, EIF1, LANCL1, OLFML1,
NHSL2, RSPO2, OSGIN2, LMBRD1, VAMP7, OPRK1, PCDHB15, OLFML2A, UBE2D4, AZIN1, PCDHB8, AC006548.19, DOK6, WSCD2, LURAP1L, ZNF204P, C6orf58, PCDHB13, AIDA, ZHX1, JAKMIP3, KRT16P3, TLL2, ANKRD13C, KDM1B,
SEPTIN11, CASTOR1, RFK, PLCE1, RAB18, MAN2A1, ZC3H12B, RP11-1042B17.2, SYBU, FSTL1, MACROD2, CFAP57, SCCPDH, PRKAG2, BAG2, ATP6AP2, RP1-130H16.18, GAS2, SMIM14, TFAMP1, CLCC1, MEGF9, AP5M1, ZNF567, LTC4S,
PAPSS1, SYNDIG1, STK17A, CDC50B, GGPS1, HEY2, CNR1, PNPLA8, IFNGR1, LATS1, ALDH1L2, RANBP9, PABPC5, ACSBG2, SLC9A2, SRGAP2B, PKNOX2, KCNJ3, CYP4X1, DKK2, SCP2, RPL7AP28, CCNI, PIGX, FAM107B,
PPP2CB, ADAMTS3, SLC30A1, FXYD1, ALDH5A1, CCDC73, ZNF816, ATP5PBP5, TRAM1, SPMIP3, TIGD7, LRRC4C, ROBO2, ATG4C, IL18R1, FMR1, CGGBP1, IFT38, PPM1H, NKAPL, ECHDC1, MROH8, CNTNAP5, ZFR, TXNDC16,
C21orf140, NRADDP, GMNC, PCDHB7, NEO1, DPY19L4, JCAD, SESN3, BEND6, IDE, ZNF287, PLEKHG4, SNX4, TEX36, ANXA7, RNF103, SPTLC3, ZNF559, TTC29, IGF1, MYO6, AC006449.1, AC006449.2, AGL, RAP1GDS1
